PMC7770202 F1
Homo sapiens, Enrichr library PFOCR Pathways 2023

Study: PMC7770202
Set type: genes read from a pathway figure of a published paper
Resource: https://pfocr.wikipathways.org/

Genes (14):
ATF3, BDNF, CALCA, IL1B, IL6, NFKB1, NGF, NPY, RAMP1, RELA, TAC1, TACR1, TRPA1, TRPV1
